Organism: Homo sapiens
Source: Enrichr library Rare Diseases AutoRIF ARCHS4 Predictions
Set type: genes associated with a disease
Resource: https://amp.pharm.mssm.edu/geneshot/

Genes (200):
A1CF, A2M, ACAA1, ACSL5, ADH1C, ADH6, AGFG2, AGT, AHSG, AKR7A3, ALB, AMBP, ANG, ANO9, ANPEP, ANXA11, APOA5, APOB, APOC1, APOC4-APOC2, APOH, APOM, ARAP1, ARHGAP27, ARPC1B,
ASGR1, ASGR2, ASL, BPIFB2, C1QB, C1QC, C1RL, C2, C4A, C4B, C4BPA, C4B_2, C5, C8A, CAPZB, CCL15-CCL14, CD53, CD68, CFB, CFI, CIDEB, CORO1A, CP, CPB2, CSF1R,
CSK, CTDSP1, CTSA, CTSH, CTSZ, CYP27A1, CYP4F12, DENND1C, DNM2, ELF4, EML4, ENTPD5, EPS8L3, ERAP1, F11, F2, F5, F7, FABP1, FCGRT, FGA, FGL1, FMO5, FTCD, G6PC1,
GAA, GAK, GJB1, GK, GLYCTK, GMDS, GNAI2, GPC3, GRN, H6PD, HCLS1, HGD, HGFAC, HLA-A, HLA-DMB, HLA-DRB1, HLA-E, HNF4A, HNMT, HPN, IGFBP1, IL13RA1, IL22RA1, IL4R, ISY1-RAB43,
ITIH1, ITIH2, ITIH3, KCNQ1, KHNYN, LAPTM5, LASP1, LGALS4, LGALS9, LRP10, MAN2B1, MAPK13, MAT1A, MATN3, MBL2, MGAT1, MLXIPL, MOGS, MST1, MST1P2, MVP, MYD88, MYO9B, NCKAP1L, NR0B2,
NR1H4, NR1I2, NUCB1, OAF, ORM1, ORM2, ORMDL3, PACSIN2, PAH, PARP10, PCK2, PLCB2, PLEKHO2, POLD4, PRKCD, PROC, PRODH2, PTPN6, PTPRH, RIN3, RP11-903H12.5, RPS6KA1, RPS6KA3, RRBP1, SCAMP2,
SEC16B, SELENOP, SEMA4G, SEPHS2, SEPTIN9, SERPINA1, SERPINA11, SERPINA3, SERPINA4, SERPINA5, SERPINA7, SERPIND1, SERPINF2, SH3BP1, SIPA1, SLC17A4, SLC17A9, SLC2A2, SLC38A3, SLC39A14, SLC39A5, SLC5A9, SLCO2B1, SNTB1, SQOR,
ST6GAL1, STAT6, STXBP2, SYVN1, TAP1, TBC1D2B, TCIRG1, TEP1, TF, TGFBR2, TGOLN2, TMBIM1, TMC6, TMEM127, TMEM176A, TMEM37, TNFRSF14, TPCN1, TPP1, TRIM15, UBA7, UGT2B10, VASP, WDR1, WDR81

Set: Orbital lymphoma
